Organism: Mus musculus
Source: Gene Ontology annotations
Aspect: biological process
Evidence codes: IEA electronic annotation; ISO sequence orthology

Genes annotated directly (1):
- Notch1 (notch 1): involved in, ISO; IEA

Further genes annotated to more specific terms (10):
Ctnnb1, Eya1, Gng5, Hand2, Hes1, Isl1, Pim1, Six1, Tbx1, Tbx5

GO term: regulation of cardioblast proliferation
Any process that modulates the frequency, rate or extent of cardioblast proliferation. A cardioblast is a cardiac precursor cell. It is a cell that has been committed to a cardiac fate, but will undergo more cell division rather than terminally differentiating.
Identifier: GO:0003264
Parent terms: is a regulation of cell proliferation involved in heart morphogenesis
Regulates: regulates cardioblast proliferation
Child terms with annotated genes: regulation of secondary heart field cardioblast proliferation (9); positive regulation of cardioblast proliferation (1)
